CYPRODINIL
Homo sapiens, Harmonizome dataset DGIdb Drug Targets 2026

A member of the class of aminopyrimidine that is N-phenylpyrimidin-2-amine carrying additional cyclopropyl and methyl substituents at positions 4 and 6 respectively. A broad spectrum fungicide used to control a range of pathogens including Tapesia yallundae, Botrytis spp., Alternaria spp. and Rhynchospium secalis. Whilst it is a recognised irritant no serious human health concerns have been identified. It is moderately toxic to birds, most aquatic organisms and earthworms, but is not considered toxic to honeybees. (Chemical Entities of Biological Interest Ontology, CHEBI_4045)

Link: https://dgidb.org/results?searchType=drug&searchTerms=CYPRODINIL
Set type: drug
Association: protein-drug associations by data aggregation and curation
Measurement: association by data aggregation

Genes (3):
- AHR (aryl hydrocarbon receptor)
- NFE2L2 (NFE2 like bZIP transcription factor 2)
- AR (androgen receptor)
